PD082775
Homo sapiens, Probes & Drugs

Targets (4):
- CTSB (cathepsin B): biochemical pActivity 4.72; cellular pActivity 6.03
- CTSK (cathepsin K): biochemical pActivity 5.99
- CTSL (cathepsin L): biochemical pActivity 7.26; cellular pActivity 6.64
- CTSS (cathepsin S): biochemical pActivity 8.28; cellular pActivity 8.0
